Organism: Homo sapiens
Source: Enrichr library Jensen COMPARTMENTS
Set type: proteins located in a subcellular compartment
Resource: http://compartments.jensenlab.org/

Genes (55):
- A1BG (alpha-1-B glycoprotein)
- AGAP2 (ArfGAP with GTPase domain, ankyrin repeat and PH domain 2)
- AKT1 (AKT serine/threonine kinase 1)
- ARHGEF25 (Rho guanine nucleotide exchange factor 25)
- CD4 (CD4 molecule)
- CSF1 (colony stimulating factor 1)
- CSF1R (colony stimulating factor 1 receptor)
- CSH1 (chorionic somatomammotropin hormone 1)
- CSH2 (chorionic somatomammotropin hormone 2)
- CTLA4 (cytotoxic T-lymphocyte associated protein 4)
- EGF (epidermal growth factor)
- EGFR (epidermal growth factor receptor)
- ERBB3 (erb-b2 receptor tyrosine kinase 3)
- ERBB4 (erb-b2 receptor tyrosine kinase 4)
- FCER1G (Fc epsilon receptor Ig)
- FKBP5 (FKBP prolyl isomerase 5)
- HCST (hematopoietic cell signal transducer)
- ICOS (inducible T cell costimulator)
- ICOSLG (inducible T cell costimulator ligand)
- INPPL1 (inositol polyphosphate phosphatase like 1)
- INS (insulin)
- IRS1 (insulin receptor substrate 1)
- IRS2 (insulin receptor substrate 2)
- KIDINS220 (kinase D interacting substrate 220)
- KIN (Kin17 DNA and RNA binding protein)
- MAU2 (MAU2 sister chromatid cohesion factor)
- MPPH
- MTOR (mechanistic target of rapamycin kinase)
- MZF1 (myeloid zinc finger 1)
- NF1 (neurofibromin 1)
- PAQR3 (progestin and adipoQ receptor family member 3)
- PHLDB2 (pleckstrin homology like domain family B member 2)
- PI3 (peptidase inhibitor 3)
- PIK3C2A (phosphatidylinositol-4-phosphate 3-kinase catalytic subunit type 2 alpha)
- PIK3C3 (phosphatidylinositol 3-kinase catalytic subunit type 3)
- PIK3CA (phosphatidylinositol-4,5-bisphosphate 3-kinase catalytic subunit alpha)
- PIK3CB (phosphatidylinositol-4,5-bisphosphate 3-kinase catalytic subunit beta)
- PIK3CD (phosphatidylinositol-4,5-bisphosphate 3-kinase catalytic subunit delta)
- PIK3CG (phosphatidylinositol-4,5-bisphosphate 3-kinase catalytic subunit gamma)
- PIK3R1 (phosphoinositide-3-kinase regulatory subunit 1)
- PIK3R2 (phosphoinositide-3-kinase regulatory subunit 2)
- PIK3R3 (phosphoinositide-3-kinase regulatory subunit 3)
- PIK3R5 (phosphoinositide-3-kinase regulatory subunit 5)
- PPP1R12C (protein phosphatase 1 regulatory subunit 12C)
- PTEN (phosphatase and tensin homolog)
- PTPN11 (protein tyrosine phosphatase non-receptor type 11)
- RAC2 (Rac family small GTPase 2)
- RAG2 (recombination activating 2)
- RILP (Rab interacting lysosomal protein)
- SRC (SRC proto-oncogene, non-receptor tyrosine kinase)
- SYK (spleen associated tyrosine kinase)
- TNS1 (tensin 1)
- VAV2 (vav guanine nucleotide exchange factor 2)
- VPS16 (VPS16 core subunit of CORVET and HOPS complexes)
- WDR18 (WD repeat domain 18)

Set: Phosphatidylinositol 3-kinase complex, class IA
